microRNA set: FAM135B
Species: Homo sapiens
Database: miEAA, NPInter mature

microRNAs (10):
- hsa-miR-524-3p
- hsa-miR-137-3p
- hsa-miR-629-3p
- hsa-miR-299-3p
- hsa-miR-520d-3p
- hsa-miR-1301-3p
- hsa-miR-583
- hsa-miR-767-3p
- hsa-miR-922
- hsa-miR-1207-3p
